Organism: Rattus norvegicus
Source: Gene Ontology annotations
Aspect: molecular function
Evidence codes: IEA electronic annotation; ISO sequence orthology; NAS non-traceable author statement

Genes annotated directly (2):
- Gpt (glutamic--pyruvic transaminase): enables, NAS PMID:2043642; IEA; ISO
- Gpt2 (glutamic--pyruvic transaminase 2): enables, IEA; ISO

GO term: L-alanine:2-oxoglutarate transaminase activity
Catalysis of the reaction: L-alanine + 2-oxoglutarate = pyruvate + L-glutamate.
Identifier: GO:0004021
Synonyms: L-alanine:2-oxoglutarate aminotransferase activity
Parent terms: is a L-alanine:oxo-acid transaminase activity
